transcription coregulator activity
Candida albicans SC5314, Gene Ontology annotations

A transcription regulator activity that modulates the transcription of specific gene sets via binding to a DNA-binding transcription factor at a specific genomic locus, either on its own or as part of a complex. Coregulators often act by altering chromatin structure and modifications. For example, one class of transcription coregulators modifies chromatin structure through covalent modification of histones. A second class remodels the conformation of chromatin in an ATP-dependent fashion. A third class modulates interactions of DNA-bound DNA-binding transcription factors with other transcription coregulators.

Identifier: GO:0003712
Synonyms: transcription cofactor activity; transcription coreceptor activity; transcriptional co-regulator
Parent terms: is a transcription regulator activity
Child terms with annotated genes: transcription coactivator activity (27); transcription corepressor activity (11)
Aspect: molecular function
Evidence codes: IBA biological aspect of ancestor; IEA electronic annotation

Genes annotated directly: enables, IEA (14):
MED9, SRB8, MED15, MED1, MED7, SOH1, CAALFM_C306350WA, SRB9, MED20, MED10, MED22, CAALFM_C306170CA, MED5, MED11

Genes annotated directly: enables, IEA; IBA (7):
- IFH1 (Ifh1p)
- MED14 (Med14p)
- MED17 (Med17p)
- MED18 (Med18p)
- MED19 (Med19p)
- MED4 (Med4p)
- MED8 (Med8p)

Genes annotated directly: enables, IBA (11):
- SAS3 (Sas3p)
- FGR3 (Fgr3p)
- SIZ1 (SUMO ligase)
- SNF5 (Snf5p)
- SPT3 (transcriptional regulator)
- SPT20 (Spt20p)
- CAALFM_C503560WA (uncharacterized protein)
- SFH1
- MED21 (Med21p)
- ESA1 (NuA4 histone acetyltransferase complex catalytic subunit)
- CAALFM_CR00750CA

Further genes annotated to more specific terms (32):
- ADA2 (chromatin-binding transcription regulator)
- URE2 (Ure2p)
- CAALFM_C503830CA (chromatin modification protein)
- MBF1 (Mbf1p)
- HST1 (histone deacetylase)
- DAL81 (Dal81p)
- STP2 (Stp2p)
- CAALFM_CR03330WA (uncharacterized protein)
- CDL1 (Cdl1p)
- CTM1 (cytochrome c lysine N-methyltransferase)
- SPT23 (Spt23p)
- RGT1 (Rgt1p)
- CAALFM_C601220CA (uncharacterized protein)
- CAALFM_C303100CA (uncharacterized protein)
- SSN6 (transcription regulator)
- NGG1 (histone acetyltransferase)
- CAALFM_CR09490WA (uncharacterized protein)
- OPI1 (transcriptional regulator)
- CAALFM_C307050WA (uncharacterized protein)
- CAALFM_C204490WA (uncharacterized protein)
- SIR2 (Sir2p)
- CAALFM_C202110CA (uncharacterized protein)
- HAP43 (Hap43p)
- CAALFM_C505150CA (protein-lysine N-methyltransferase)
- MED16 (Med16p)
- CAALFM_C400390WA (chromatin-binding transcription coactivator)
- SWC4 (Swc4p)
- HIR3
- TAF60 (Taf60p)
- SIN3 (transcriptional regulator)
- CAALFM_C209880CA (uncharacterized protein)
- TAC1 (Tac1p)
